Snowflake vitreoretinal degeneration
Homo sapiens, Human Phenotype Ontology gene annotations

The appearance of yellow/white crystalline-like (hence the name) spots in the retina and thickening of the peripheral part of the vitreous.

Identifier: HP:0011533
Synonyms: Snowflake retinal degeneration
Parent terms: is a Peripheral retinal degeneration; is a Vitreoretinopathy

Genes with this phenotype in their diseases (1):
- KCNJ13 (potassium inwardly rectifying channel subfamily J member 13): snowflake vitreoretinal degeneration (OMIM:193230, 4/6)
